hemolytic anemia
Danio rerio, Alliance of Genome Resources disease annotations

A normocytic anemia that is characterized by the rate of descruction of red blood cells exceeding the rate than they can be made.

Identifier: DOID:583
Parent terms: is a normocytic anemia
Child terms with annotated genes: Rh deficiency syndrome (1); hemolytic-uremic syndrome (33); hemoglobinuria (21); congenital hemolytic anemia (158); autoimmune hemolytic anemia (1)
Evidence codes: IEA electronic annotation; TAS traceable author statement

Associated genes (17):
- gclc (glutamate-cysteine ligase, catalytic subunit): implicated via orthology, IEA based on GCLC (Hsa)
- gbgt1l9 (globoside alpha-1,3-N-acetylgalactosaminyltransferase 1, like 9): implicated via orthology, IEA based on ABO (Hsa)
- alas2 (5'-aminolevulinate synthase 2): marker via orthology, IEA based on Alas2 (Rno)
- cd59a (CD59 molecule (CD59 blood group) a): implicated via orthology, IEA based on CD59 (Hsa)
- itpa (inosine triphosphatase (nucleoside triphosphate pyrophosphatase)): implicated via orthology, IEA based on ITPA (Hsa)
- cd59b (CD59 molecule (CD59 blood group) b): implicated via orthology, IEA based on CD59 (Hsa)
- gpx1a (glutathione peroxidase 1a): implicated via orthology, IEA based on GPX1 (Hsa)
- ak1 (adenylate kinase 1): implicated via orthology, IEA based on AK1 (Hsa)
- g6pd (glucose-6-phosphate dehydrogenase): implicated, TAS PMID:30279493
- hp (haptoglobin): implicated via orthology, IEA based on HP (Hsa)
- hmox1a (heme oxygenase 1a): implicated via orthology, IEA based on HMOX1 (Hsa)
- pgk1 (phosphoglycerate kinase 1): implicated via orthology, IEA based on PGK1 (Hsa)
- rhag (Rh associated glycoprotein): implicated via orthology, IEA based on RHAG (Hsa)
- ly97.2 (lymphocyte antigen 97, tandem duplicate 2): implicated via orthology, IEA based on CD59 (Hsa)
- hmox1b (heme oxygenase 1b): implicated via orthology, IEA based on HMOX1 (Hsa)
- gpx1b (glutathione peroxidase 1b): implicated via orthology, IEA based on GPX1 (Hsa)
- gbgt1l1 (globoside alpha-1,3-N-acetylgalactosaminyltransferase 1, like 1): implicated via orthology, IEA based on ABO (Hsa)

Further genes annotated to more specific terms (175):
pgfb, hbbe1.2, c1galt1c1, mhc1zca, smtlb, im:7151449, ephb4b, ins, mhc2dbb, cdin1, cfhl1, ank1b, slc4a4b, hbae4, ank1a, mhc1uma, vegfaa, gstt1a, cfh, slc4a4a, bfb, cyb5r2, sec23a, hbbe3, mhc2d8.45b1,
apoeb, pigt, lpin2, epb41a, hbae1.1, hbl1, hmbsb, slc4a3, lbr, mhc2dga, ifng1r, gstm.2, col1a1a, c3a.6, hk1, mhc2daa, gata1b, c3b.2, cyp2y3, slc4a2a, slc4a2b, slc4a11, il1fma, gpia, pecam1b,
piga, cfb, il1rl1, hbaa2, slc4a5b, slc4a1a, cd28, il1b, si:zfos-411a11.2, slc4a7, gstt1b, kif23, zgc:123107, cd36, f3b, tpi1a, il6, hamp, pecam1a, gata1a, epb41b, cttn, mhc2dab, cfhl5, mhc1zba,
kcnn4, diaph3, pgfa, c3b.1, mbl2, gch1, plat, cfi, tnfb, gh1, racgap1, apobb.1, nt5c3a, ppp1r15a, cyb5r1, insb, cyb5r3, mhc1zea, slc4a5a, c3a.1, cfhl2, col1a1b, c3a.4, hbs1l, tpi1b,
rhd, cfbl, hbbe1.1, gsr, adamts13, tgfb1a, cxcr4b, bcl11aa, ammecr1, vegfab, igfbp3, mdfic, c3a.3, thbd, tnfa, mhc2dcb, cd40lg, ccl38.6, hbba2, mhc1zja, slc4a10a, hbba1, hbaa1, f2, hmbsa,
pon1, apobb.2, pla2g7, hbbe2, ephb4a, sptb, mhc1zda, nppb, man2a1, atrx, gch2, klf1, c5, mhc1uba, pklr, bcl11ab, sec23b, cxcr4a, piezo1, ba1l, gss, smtla, c3a.2, apoba, ifng1,
apoea, mhc1zfa, hbl4, atp11c, cdan1, gstm.1, tert, hbba1.2, slc4a1b, tgfb1b, gpib, hbl2, mhc2dgb, mthfr, add2, hbbe1.3, cyb5a, il10, ccl35.2, f3a, ccl38.1, si:busm1-194e12.8, si:dkey-11f4.7, slc4a10b, alad
